GO term: 9+0 non-motile cilium
Species: Mus musculus
Database: Gene Ontology annotations
Description: A non-motile cilium where the axoneme has a ring of nine outer microtubule doublets but no central microtubules (and is therefore called a 9+0 axoneme).
Identifier: GO:0097731
Synonyms: 9+0 immotile cilium; non-motile 9+0 cilium
Parent terms: is a non-motile cilium
Child terms with annotated genes: photoreceptor cell cilium (134)
Aspect: cellular component
Evidence codes: EXP inferred from experiment; IBA biological aspect of ancestor; IDA direct assay; IEA electronic annotation; IGI genetic interaction; ISO sequence orthology

Genes annotated directly (27):
- Arl13b (ADP-ribosylation factor-like 13B): is active in, IDA (part of ependymal cell; part of 3rd ventricle ependyma) PMID:26053317; IDA (part of 3rd ventricle) PMID:26053317; EXP PMID:26582389 | located in, IEA
- Drd1 (dopamine receptor D1): is active in, IDA (part of fibroblast) PMID:26053317
- Drd2 (dopamine receptor D2): is active in, IDA (part of fibroblast) PMID:26053317
- Drd5 (dopamine receptor D5): is active in, IDA (part of fibroblast) PMID:26053317
- Enkd1 (enkurin domain containing 1): located in, IDA PMID:29257953
- Exoc2 (exocyst complex component 2): is active in, EXP PMID:26582389
- Exoc5 (exocyst complex component 5): is active in, EXP PMID:26582389
- Exoc7 (exocyst complex component 7): is active in, EXP PMID:26582389
- Exoc8 (exocyst complex component 8): is active in, EXP PMID:26582389
- Galr2 (galanin receptor 2): is active in, IDA (part of fibroblast) PMID:26053317
- Galr3 (galanin receptor 3): is active in, IDA (part of fibroblast) PMID:26053317
- Ift80 (intraflagellar transport 80): is active in, IDA (part of preosteoblast) PMID:26996322
- Iftap (intraflagellar transport associated protein): is active in, IBA | located in, IDA (part of fibroblast) PMID:26703212
- Mchr1 (melanin-concentrating hormone receptor 1): is active in, IDA (part of fibroblast) PMID:26053317
- Nmur1 (neuromedin U receptor 1): is active in, IDA (part of fibroblast) PMID:26053317
- Npffr1 (neuropeptide FF receptor 1): is active in, IDA (part of fibroblast) PMID:26053317
- Npy2r (neuropeptide Y receptor Y2): is active in, IDA (part of arcuate nucleus) PMID:26053317
- Npy5r (neuropeptide Y receptor Y5): is active in, IDA (part of fibroblast) PMID:26053317
- Pkhd1 (polycystic kidney and hepatic disease 1): located in, IDA PMID:24586199
- Prlhr (prolactin releasing hormone receptor): is active in, IDA (part of fibroblast) PMID:26053317; IDA (part of 3rd ventricle) PMID:26053317; IGI with Ift80 (part of glial cell; part of 3rd ventricle) PMID:26053317
- Smo (smoothened, frizzled class receptor): is active in, IDA (part of preosteoblast) PMID:26996322
- Sstr3 (somatostatin receptor 3): is active in, IDA (part of fibroblast) PMID:26053317
- Ttll4 (tubulin tyrosine ligase-like family, member 4): is active in, IDA PMID:17499049
- Ttll5 (tubulin tyrosine ligase-like family, member 5): is active in, IDA PMID:17499049
- Ttll6 (tubulin tyrosine ligase-like family, member 6): is active in, IDA PMID:17499049
- Ttll7 (tubulin tyrosine ligase-like family, member 7): is active in, IDA PMID:17499049
- Tulp3 (TUB like protein 3): located in, ISO; IEA

Genes annotated directly: located in, IEA (5):
- Arl13a (ADP-ribosylation factor-like 13A)
- C130074G19Rik (RIKEN cDNA C130074G19 gene)
- Cfap96 (cilia and flagella associated protein 96)
- Dynll2 (dynein light chain LC8-type 2)
- Phyh (phytanoyl-CoA hydroxylase)

Further genes annotated to more specific terms (134):
Impg1, Prkca, Prcd, Slc24a1, Mertk, Pde6g, Ift57, Rho, Magi2, Grk1, Kif17, Ank3, Bbs7, Tbcc, Ift122, Sdccag8, Sptbn5, Lca5, Gnb5, Ift88, Adgrv1, Cetn1, Gucy2f, Tsga10ip, Gnb3,
Pcdhb22, Bbs4, Nxnl1, Pcdhb16, Gngt2, Spata7, Rab27a, Shank2, Bsg, Ift140, Gnat2, Cetn3, Alpk1, Myo5a, Myo7a, Phlpp2, Gnb1, Nphp1, Sag, Ttc8, Cerkl, Lyar, Prph, Guca1a, Prph2,
Opn1sw, Rab37, Rpgrip1l, Inha, Pde6h, Saxo6, Hnf1a, Gngt1, Pde6a, Rgs9, Slc24a2, Ift52, Pde6d, Wdr19, Cfap410, Rcvrn, Ift20, Gnat3, Crb1, D630045J12Rik, Ptgs1, Pdc, Rd3, Myrip, Fam161a,
Rapgef4, Cetn2, Pex6, Vcan, Pde6b, Myo3b, Rpgr, Nup42, Cep290, Abca4, Prom1, Map1b, Slc24a4, Topors, Kif3a, Pde6c, Rp1l1, Nphp4, Rpgrip1, Ptprk, Iqcb1, Septin2, Tulp1, Ush1c, Cep250,
Ccdc66, Pcdh15, Map1a, Opn1mw, Plekhb1, Opn5, Rp1, Cngb3, Cngb1, Stx3, Cdhr1, Arr3, Gnat1, Kifap3, Arl3, Mak, Ocrl, Ush1g, Atp1a4, Pip4k2a, Cnga3, Tmem237, Rgs9bp, Ush2a, Cib2,
Pcare, Ahi1, Rom1, Cacna1f, Whrn, Guca1b, Cnga1, Gucy2e, Opn3
